GO term: rRNA (adenine-N6-)-methyltransferase activity
Species: Danio rerio
Database: Gene Ontology annotations
Description: Catalysis of the reaction: adenosine in rRNA + S-adenosyl-L-methionine = H+ + N(6)-methyladenosine in rRNA + S-adenosyl-L-homocysteine.
Identifier: GO:0008988
Parent terms: is a N-methyltransferase activity; is a rRNA (adenine) methyltransferase activity
Aspect: molecular function
Evidence codes: IBA biological aspect of ancestor; IEA electronic annotation; ISS sequence or structural similarity

Genes annotated directly (1):
- mettl5 (methyltransferase 5, N6-adenosine): enables, ISS; IBA; IEA
